Organism: Sus scrofa
Source: Gene Ontology annotations
Aspect: biological process
Evidence codes: IEA electronic annotation

Genes annotated directly (3):
- FMR1 (Fragile X messenger ribonucleoprotein 1): involved in, IEA
- NALF1 (NALCN channel auxiliary factor 1): involved in, IEA
- NALCN (sodium leak channel, non-selective): involved in, IEA

Further genes annotated to more specific terms (1):
GBA1

GO term: regulation of neuronal action potential
Any process that modulates the frequency, rate or extent of action potential creation, propagation or termination in a neuron. This typically occurs via modulation of the activity or expression of voltage-gated ion channels.
Identifier: GO:0098908
Parent terms: is a regulation of transmission of nerve impulse; is a regulation of action potential
Regulates: regulates neuronal action potential
Child terms with annotated genes: positive regulation of neuronal action potential (1)
